Disease: autosomal recessive limb-girdle muscular dystrophy type 2D
Species: Caenorhabditis elegans
Database: Alliance of Genome Resources disease annotations
Description: An autosomal recessive limb-girdle muscular dystrophy that has material basis in homozygous or compound heterozygous mutation in the alpha-sarcoglycan gene (SGCA) on chromosome 17q.
Identifier: DOID:0110278
Synonyms: adhalinopathies; alpha-sarcoglycanopathies; alpha-sarcoglycanopathy; DMDA2; Duchenne-like autosomal recessive muscular dystrophy type 2; LGMD2D
Parent terms: is a cardiomyopathy; is a autosomal recessive limb-girdle muscular dystrophy; is a Respiration Disorders
Evidence codes: IEA electronic annotation

Associated genes (3):
- dgn-1 (Dystroglycan 1): implicated via orthology, IEA based on DAG1 (Hsa)
- dgn-2 (Peptidase S72 domain-containing protein): implicated via orthology, IEA based on DAG1 (Hsa)
- sgca-1 (CADG domain-containing protein;Dystroglycan-type cadherin-like domain-containing protein): implicated via orthology, IEA based on SGCA (Hsa), Sgca (Mmu)
